Organism: Homo sapiens
Source: Harmonizome dataset HMDB Metabolites of Enzymes
Set type: metabolite
Association: protein-metabolite associations by manual literature curation
Measurement: association by literature curation

Genes (34):
APOA1 APOA4 APOA5 APOB APOC3 APOE CD36 CEL CES1 CETP CPT1A CPT1B CPT2 DGAT1 DGAT2 LIPA LIPC LIPE LIPF LIPG LPL MGLL MOGAT1 MOGAT2 MOGAT3
MTTP P4HB PLB1 PNLIP PNLIPRP1 PNLIPRP2 PNPLA3 PNPLA4 SLC27A1

Gene set: TG(18:3(6Z,9Z,12Z)/18:1(11Z)/20:5(5Z,8Z,11Z,14Z,17Z))
Link: http://www.hmdb.ca/metabolites/HMDB52981
